Regulator (lncRNA or gene): KCNMA1-AS1 (KCNMA1 antisense RNA 1)
Species: Homo sapiens
Database: LncTarD

Positively regulated targets (2):
- Caspase3: Epithelial ovarian cancer, cell proliferation(+);cell migration(+);apoptosis process(-); PMID 31210304
- Caspase9: Epithelial ovarian cancer, cell proliferation(+);cell migration(+);apoptosis process(-); PMID 31210304

Negatively regulated targets (1):
- BCL2L1 (BCL2 like 1): Epithelial ovarian cancer, cell proliferation(+);cell migration(+);apoptosis process(-); PMID 31210304
